Structure: antennal lobe glomerulus VC3
Species: Drosophila melanogaster
Database: Alliance of Genome Resources curated wild-type expression
Description: Ventro-central antennal lobe glomerulus of the adult antennal lobe. It lies dorsal to glomeruli VM1 and VM6, and ventrolateral to glomerulus VM7.
Identifier: FBbt:00003953
Synonyms: antennal glomerulus VC3; antennal lobe glomerulus VC3 lateral compartment
Parent terms: is a adult olfactory antennal lobe glomerulus

Genes expressed here (3):
- Ent2 (Equilibrative nucleoside transporter 2): (adult stage, in situ reporter) PMID:20371825
- Ir76b (Ionotropic receptor 76b): (adult stage, in situ reporter) PMID:21940430
- Or35a (Odorant receptor 35a): (adult stage, in situ reporter) PMID:21940430; (adult stage, in situ reporter) PMID:16139208; 1 more
